Blepharoplast
Homo sapiens, Harmonizome dataset COMPARTMENTS Text-mining Protein Localization Evidence Scores 2025

Link: http://amigo.geneontology.org/amigo/term/GO:0097727
Set type: cellular component
Association: protein-cellular component associations from automated text-mining of biomedical literature
Measurement: association by text-mining

Genes (109):
TUBD1, RSPH6A, RANBP9, CEP76, CEP295, DEUP1, GMNC, CCDC120, KIF3B, CEP120, EIF4A3, KIF17, PCNT, CCDC68, CEP63, CCDC78, KIF3A, ITGA5, SPICE1, CEP152, LRRC45, MCIDAS, CEP192, KIF6, CD58,
STIL, OLIG2, NEURL4, KIF9, ENG, TTYH1, CEP164, GFAP, SASS6, CPAP, CCP110, POC5, C2CD3, ENO2, SLC35B2, MCAM, CEP89, SCLT1, KIAA1549, CD99L2, PROM1, ITGB1, CNTROB, CEP250, ITGA4,
ITGA2, FBF1, SMARCB1, CEP83, SRMS, CEP97, CCNO, TRIM37, CD99, ZDHHC4, PTGER2, TNFRSF8, KHDRBS3, RBM14-RBM4, HYDIN, PLK4, FGF14, CEP170, KCNC3, TUBE1, COL8A2, ESPL1, KERA, CCNA1, CROCC,
SPTBN2, TTBK2, KRT3, WT1, KIF11, ALCAM, THY1, USP28, CEP135, TRIM26, CCNA2, SH3GL1, AFG3L2, LIN28A, CD34, NIN, PTPRC, HSF1, RFX1, OFD1, COIL, PECAM1, SPG7, LGALS3BP, TOX,
VPS72, PIF1, PRKCG, BCAP31, AKAP9, KCND3, SLC4A4, NCAM1, ZFP36
